Organism: Homo sapiens
Source: Harmonizome dataset TISSUES Text-mining Tissue Protein Expression Evidence Scores
Set type: tissue
Association: protein-tissue associations from automated text-mining of biomedical literature
Measurement: association by text-mining

Genes (421):
CD79A, CD4, ITGAE, FOXP3, ALB, MADCAM1, SELP, TNF, SELL, ITGAM, IL10, IL4, IL2, KIT, KNG1, RDH11, IGHV1-2, CCL25, MPO, THY1, TGFB1, CCR7, INS, SERPINC1, ICAM1,
CD86, CD34, KLHL27, GCG, IL6, F5, LTBR, TLR4, NELFCD, PROS1, LTB, EDN1, IL1B, CD5, TAC1, IL5, F2, SOD2, ITGA4, CD40, RAG2, CD44, CSN1S1, TLR2, CTLA4,
ALPG, ALPL, ALPP, PDGFRA, CD69, GLS, GIMAP5, CD19, TRAC, SST, CD80, ENO2, GLYCAM1, ANO1, GLS2, CALCA, PTPRC, LALBA, NOS3, SIRPA, TLR5, PCLAF, RPS19BP1, CCR6, TSPO,
IL17A, MYD88, MIF, EDNRA, TLR9, TBX21, PIGR, ITLN2, FN1, VCAM1, RGL1, GIMAP4, CCL21, CX3CR1, CD68, PIGK, CD276, ALDH1A2, F8, CXCR3, SELE, PID1, LYVE1, ESAM, NPY,
APOLD1, EDN3, CS, NOD2, ALK, GIMAP1, SYP, PRNP, PIGA, CCR5, GOT2, HBA2, CCL19, PDE4A, LYZ, GOT1, LY75, HBA1, CXCR5, VIP, VEGFA, CCL2, TK1, ITGAL, BAG5,
DNTT, CD8A, AFF2, GIMAP6, STAB2, CD1D, GIMAP7, OR10A4, RAG1, LTA, G6PD, FTL, ACTA1, ANGPTL4, CXCL10, HLA-B, FTH1, KRT20, GPR176, IL27RA, REG3G, HSPA9, GPX1, GATA3, CAT,
GAST, B3GAT1, TSLP, NOS2, FUT7, MLANA, GPX5, IL1A, GPX4, TH, ALYREF, GIMAP8, OCLN, NF1, PITX2, LTF, SELPLG, SH3GL1, MITF, TRPC7, PTGS2, CRP, PPP1R12B, EDA, CSF2,
TJP1, CCL22, FUT4, PPY, TNFSF4, GJB6, NTS, RTP1, CALD1, SERTAD3, CD3E, CCR3, MTHFR, IGIP, BATF3, CCL20, TNFSF13B, ACE, PHB2, IL7R, HSPH1, CDH1, CXCL1, OR51E1, ADA,
GRIP2, CCT7, AFP, HSPA1A, CADM1, SLC18A1, IL3, JAK2, XPNPEP1, DNAJA4, CD207, NCAM1, SMUG1, TLR1, CMA1, IL33R, PLAT, RORC, CD79B, TBXAS1, SH2D3C, LPAL2, TCEA1, PIH2, IL2RA,
FGF3, IL13, AHR, HMOX1, IL33, EDN2, UBE2D3, GUCY2C, PTBP2, NPR1, CNR2, VWF, TNFRSF18, LEP, IL25, GAN, SLC25A16, DAAM2, DECR1, F3, PGLYRP4, CD47, BTNL2, CYP1A1, PIGB,
THAP3, ITGB7, DDX4, HK1, NT5E, IL12A, CHGA, CXCR6, MUC2, CDSN, NETO2, MBL2, PPARG, TREM1, CCL13, CASP3, CCR2, IFNA1, SDCBP, PLA2G1B, CALB2, MYLK, CXCL9, IL23A, CARD17P,
LONP1, PGM1, GRP, SPRR2A, TXNDC17, IFNG, ARPC2, PRAMEF12, SHROOM3, GZMB, GPR83, AAAS, MIB1, IGLV9-49, ICOSLG, CD99, CDH3, NVL, CD40LG, CCR9, LCK, ARMC9, IL12B, AICDA, SLC11A1,
ADAMTS20, CBS, CALCOCO2, AZU1, RPE, OR6B2, IGLL1, KLHL17, KCNJ13, EVL, APOA2, NCOA1, IL31RA, PLG, CFL1, F7, PHB1, ENTPD2, ABCB1, AVIL, PGRMC1, UGT1A3, CYP3A4, NLE1, PDSS1,
TCN2, UGT1A7, UGT1A10, UGT1A5, UGT1A8, UGT1A4, UGT1A9, MEFV, CHRFAM7A, APOC1, GH1, LDLR, UGT1A1, ITGA2, COG2, MMP7, NANP, ADORA3, MMP2, CALCR, MAT1A, GPBAR1, PROC, GBP2, SPTA1,
EHMT1, KCNMA1, STAT1, DEFA4, ABO, TMX1, CD8B, PRB3, DAPK2, CCL17, KLKB1, HPN, ACAT1, NKX2-3, ME3, RYR3, GGH, MBP, TIMP2, TCHH, PIGG, NLRP10, CYSLTR2, TNFRSF13C, CRTAM,
MPEG1, BIN3, IL17F, CD83, IL1R1, FLT3LG, FCRL4, STAT4, COL13A1, CR1, RASSF2, HAND2, PRF1, IFNAR1, IGHG1, PACSIN1, ABCC3, CHST2, RYR2, MARK1, EMCN, SIGLEC10, ITGB1, SPON2, NFKB1,
POFUT1, LRRC32, CCL4, TNFRSF1A, CDS2, INSM2, DEFA1B, CCL1, CD300A, PGLYRP3, ACKR3, CAPNS1, IRF6, CHST4, CD24, H1-10, FABP1, DEFA1, F9, CEMP1, KLRB1

Gene set: mesentery
One or more vertebrate membranes that consist of a double fold of the peritoneum and invest the intestines and their appendages and connect them with the dorsal wall of the abdominal cavity. (BRENDA Tissue and Enzyme Source Ontology, BTO_0001380)
